AT5G23280 binding targets
Arabidopsis thaliana, Plant Cistrome DAP-seq (O'Malley et al. 2016)

Family: TCP
Product: TCP family transcription factor
GEO sample: GSM1925661
Assay: DAP-seq on native, methylated leaf genomic DNA
Peaks: 1002
Target rule: peak summit from 1,000 bp upstream to 200 bp downstream of the gene start

Genes with a peak near their start (430):
NEF1, NAGS2, AT2G01023, AT5G66290, iqd2, AT1G79030, BBX16, AT3G44380, AT2G05760, GTE7, KIPK, AT5G19930, WRKY11, CIA2, AT5G24610, TPPI, AT4G30940, AT1G20870, AT4G39360, AT3G04000, AT5G19940, COR314-TM2, AT3G32030, PnsL4, NRAMP1,
AT2G31560, EPC1, WDL1, INT4, AT4G39985, AT2G44830, ACP4, HLL, CXIP2, AT5G57000, BES1, NAC004, ERS2, AT2G25520, COR47, SIG4, AT4G14200, CAT8, AT1G62301, PHT4;5, DMS11, OFP1, AT2G45590, NPSN11, RTFL15,
AT4G34975, AT3G56330, AT1G15730, AT3G50340, CMPG2, AT2G36350, AT5G33421, AT5G55180, AT3G15220, AT4G32030, CBF4, FLA9, RBP47A, BT2, AT5G41670, MLP168, AT3G46540, AT1G71210, TCP11, SNRK2.4, XIH, AT1G12230, AHL22, AT3G58730, AT1G43624,
CRN, AT1G78890, AT1G27290, AT3G01400, AT5G47430, AT2G41780, BGAL1, AT5G05910, BPEp, ATRER1C1, FAD2, AT3G06470, AT5G14690, AT3G09140, AT4G30780, AT5G40050, AT1G16740, SNRK2.10, AT4G35750, AT1G07870, AT5G06980, AT4G07380, AT2G31210, DAN1, FHL,
AT5G06970, AT3G56320, NAC3, AT3G10415, AT5G02340, GGH1, CIP1, AT5G49138, AT3G46430, AT5G11230, RPK1, LBD4, AT1G02660, AT3G04850, AT5G64790, AT1G72175, CESA6, MIPS1, AT4G29310, GBF3, AT2G13720, INV-E, AT1G27050, AT1G05860, GT2,
AT2G36370, AT5G21940, AT5G14230, AFH1, AT5G56240, AT4G20930, AT1G02670, AT1G76460, SHV3, AT5G17350, AT5G57410, AT3G29791, NAS2, HY5, AT1G20875, AT5G18590, AT1G15800, AT5G64780, PIL2, BGAL10, IAA10, AT5G56460, BGAL12, BRM, NAC044,
NUP1, AT3G62060, AT1G66290, AT3G57810, AT5G66770, MAP65-1, Iqd4, AT3G50650, AT2G47370, SBH2, BIO2, AT1G23890, RBL, AT5G45210, RABA4C, AT3G18770, WRKY21, CRF6, AT3G63270, ARF19, GBF2, AT4G37440, AT1G79470, RPN1A, AT4G25580,
RPS15, AT1G15970, AT2G46580, CIPK9, AT2G43370, AT1G71110, HAM4, AT1G15810, NEK4, AT1G33420, SPD1, ATHM3, NIA1, AT3G53950, AT1G80831, GolS2, AT5G24810, NET3A, AT2G23020, AT4G01130, AT4G35880, AT3G56370, UBC25, WRKY39, AT2G46380,
UBP15, AT2G41231, AT4G28240, AT5G21020, AT5G62570, ACR9, AT1G01320, ATSIK, IAA11, BON2, ACYB-2, PAP1, PUB9, AXL, AT4G25070, PIPK11, AT5G16250, AT5G41675, ARP4, GID1B, AT4G35320, AT1G78882, AT5G47435, AT5G27920, AT2G23650,
GAMMA-ADAPTIN 1, AT1G15740, CCA1, POM1, AT5G41680, AT3G14410, EXO70A2, AT5G57885, VEL1, AT3G12590, AT1G04480, VMA10, AT1G25520, CESA2, AT5G20430, AT1G64140, AT4G31615, AT2G41770, CYCA1;2, AT5G67455, RRP41, LBD41, CHR42, PSBTN, AT1G70750,
SCPL49, BBX9, AT4G24025, BZR1, WRKY47, COL9, HA2, AT4G01330, EXO70H4, RBP47B, TIC, AT4G35335, ASE2, FAB1D, AT2G42150, AT5G48740, CSY3, UMAMIT10, COL4, APC6, HY2, AT5G57580, SBE2.2, AT2G35880, AT5G52330,
AT4G26770, XLG1, AT1G06330, AT1G04990, AT5G40860, AT3G57062, RLP42, AT5G61997, BRU6, RBL14, AT2G43340, AT3G57880, AT2G44660, RHA2B, Tic62, RLP39, WIP3, PnsB1, TMN1, AT5G24155, CDT1B, AT5G56260, AT1G62290, CES, AT2G21520,
AT1G09421, AT1G56220, AT5G24820, AT5G15948, AT4G23635, VLN1, TPPH, AT2G41250, AT4G24030, ZFN2, ARK2, AT1G61640, AT3G57060, AT1G12990, AT4G26555, BBX28, AT1G33910, ZIF1, RAV1, AT1G60890, AT5G40700, AT1G20880, AT1G20890, ELF9, NUDT16,
AT4G31441, UP6, GTE2, CAS1, EDR1, AT1G06002, AT5G40060, AT1G78880, RABA4B, AT5G59020, AT3G06142, ABCB23, cpHsc70-1, AT3G08762, NIMIN-3, AT5G40855, AT1G12490, AT1G04150, ARI11, AT2G42100, UBQ10, AT4G17670, AT2G39950, AGO9, AT5G21280,
MYB120, MYB17, AT3G20640, RSZ21, AT4G34750, AT3G15585, ZAP1, HSFA3, AT1G07885, AT2G15500, AT5G49120, RHD3, ATLP-1, GOX2, EBS1, AT1G20070, SPL12, AT4G01328, AT1G50630, MRLK, AT5G57887, GLR5, MYA1, CESA5, AT1G01453,
AT2G43560, AT3G27210, AT4G24290, AT5G02580, AT4G07524, SPIK, AT5G37570, AT2G47380, BT5, DDF1, AT1G31319, AT5G22520, AT2G35280, WRKY32, AT5G48220, APG8H, NTF2A, AT2G46000, AAH, AT4G02800, AT3G48900, AT5G03310, OASA2, AT1G78760, AT5G55440,
AT5G38300, FBH3, AT1G63640, SPL1, BRG2, RDUF1, EDS16, AT4G04190, AT4G16750, AT1G64142, AT4G30830, AT1G80130, AT3G20300, AT2G33280, IQD1, AT5G15950, AT3G13880, AT3G50651, EXL3, AT4G10010, MAP65-2, AT5G14790, LBD18, AT3G61826, IAA9,
AT5G65470, APX1, STO, CKX5, ABCB21
